# SREBF2

Organism: Homo sapiens
Source: Harmonizome dataset ENCODE Transcription Factor Targets
Set type: transcription factor
Association: target gene-transcription factor associations by binding of transcription factor near transcription start site of gene
Measurement: transcription factor DNA-binding by ChIP-seq

sterol regulatory element binding transcription factor 2. This gene encodes a member of the a ubiquitously expressed transcription factor that controls cholesterol homeostasis by regulating transcription of sterol-regulated genes. The encoded protein contains a basic helix-loop-helix-leucine zipper (bHLH-Zip) domain and binds the sterol regulatory element 1 motif. Alternate splicing results in multiple transcript variants. [provided by RefSeq, Jul 2013] (NCBI Entrez Gene Database, 6721)

Genes (411):
ABCB10, ACAT2, ACLY, ACSL3, ACSS2, ADGRF3, ADIPOR2, ADPRS, ADSL, AGA, AGBL5, ALG10, ALKBH3, ALOXE3, ANKRD11, ANKRD24, AP4M1, APOLD1, AQR, ARFIP2, ASB6, ATG2A, ATPSCKMT, ATXN2, AURKAIP1,
B3GNT1, BBX, BET1L, BLOC1S3, BMS1, BMS1P4, BRD9, BRWD1, BRWD3, C1orf122, C1orf159, C2orf42, CALM3, CARS1, CCDC107, CCDC146, CCDC71, CCT5, CD46, CDNF, CFAP418, CGB2, CIAO1, CLCN6, COPS9,
CSAD, CSNK1G2, CYB5B, CYB5D2, CYCS, CYP51A1, DCDC1, DCUN1D5, DDA1, DDX55, DHCR24, DHCR7, DICER1, DICER1-AS1, DMTF1, DNAH6, DNAJC24, DPH7, DPM3, DPP9, DUS1L, DUSP19, EAF1, ECH1, EDC4,
EFEMP2, EIF2B1, EIF3G, EIF3K, EIF6, EMD, EME2, EMG1, ENPP4, ENSA, EPN1, EXD3, EXOC3, EXOC3-AS1, EXOSC1, EXOSC3, EXOSC4, FASN, FBXL6, FBXL9P, FBXO43, FBXW8, FDFT1, FDPS, FDXR,
FKBP1A, FKBP1A-SDCBP2, FMC1, FOXK2, G3BP1, GATAD1, GGCT, GIN1, GLO1, GLRX5, GMEB2, GPS1, GPS2, GSTA4, GTF2H3, H4C8, HCG11, HES7, HMGCR, HMGCS1, HMGN4, HSD17B12, HSD17B7, HSD17B7P2, HSPA14,
HSPA6, HSPB6, HYAL3, IDI1, IFT20, IGHMBP2, ILF2, INSIG1, INTS1, IPO4, ISY1, ISY1-RAB43, JMJD8, JRK, JUND, KBTBD4, KCNQ1OT1, KCTD5, KIAA0825, KIF22, KLF6, KLHDC4, KLKP1, KNL1, LASP1,
LCMT2, LDLR, LHX2, LINC00324, LINC01547, LINC03040, LOC100129518, LOC100270746, LOC100288069, LOC100507564, LOC339874, LOC643770, LOC652276, LRP8, LRRC47, LSS, LTA4H, LUC7L2, LZTFL1, MAF1, MAGOH, MAP3K10, MAP4K1, MAPDA, MASTL,
MBTPS2, MCM3AP-AS1, MCM7, MED16, MED23, METTL17, METTL26, METTL6, MID1IP1, MIR3188, MIR3928, MIR4461, MIR4521, MIR4638, MIR4646, MIR663A, MIR760, MLEC, MMAB, MORN1, MPDU1, MRM2, MRPL20, MRPL21, MRPL43,
MRPS15, MRPS31, MRPS34, MSMO1, MTERF4, MTHFR, MUL1, MVD, MVK, MYG1, MYNN, NAA20, NAA80, NCOA7, NDUFS3, NDUFS7, NEU1, NFS1, NME3, NOM1, NOSIP, NOXA1, NPC1L1, NR1H2, NTHL1,
NUBP1, NUDT1, NUDT16, OIP5-AS1, OLMALINC, OVCA2, PANK3, PARP2, PATL1, PCSK9, PDCD6, PDPK1, PDSS1, PHB2, PHF14, PIGG, PIN1, PIP4P1, PLA2G6, PLEKHG2, PLEKHJ1, PNPLA3, POLD2, POLDIP2, POLE,
POLG, POLR2C, POLR2I, POLR3E, PPP2R1A, PPP2R5E, PPP6R3, PRDM10, PRDM10-DT, PRMT5, PROSER3, PRPF6, PRR11, PRRG2, PSCA, PSMA6, PSMB3, PSMD11, PSMG3, PXMP2, RAB11A, RAB5B, RAB5C, RABEP1, RABGEF1,
RAC1, RALGAPB, RARS1, RBM42, RBM4B, RDH11, RER1, RFNG, RHOT2, RIC8A, RMRP, RNF185, RNU6ATAC, ROMO1, RPF1, RPL29, RPL8, RPPH1, RPRD1B, RPS20, RPS21, RPS29, RPS7, RRS1, RSL1D1,
RTEL1, RTEL1-TNFRSF6B, SACM1L, SAMD10, SC5D, SCAND3, SCARNA13, SCD, SELENOI, SF3A2, SHARPIN, SHF, SIRT6, SKA2, SLC25A3, SLC33A1, SLC35E2B, SLC35H1, SLC39A13, SLC52A2, SLF1, SLX9, SMARCC2, SMU1, SNAR-G2,
SNHG10, SNIP1, SNORD54, SNRPE, SQLE, SREBF2, SSR3, STARD4, STPG1, STX4, TACC3, TAF1C, TBCB, TEDC1, TFIP11, TIA1, TICRR, TIMM10B, TIMM29, TMEM127, TMEM129, TMEM14C, TMEM208, TMEM230, TMEM256,
TMEM256-PLSCR3, TMEM259, TMEM97, TNFAIP1, TOMM22, TOP2A, TOP3B, TPRKB, TPST1, TRAPPC6A, TRIM16, TRIM41, TRIM7, TRIP13, TSC2, TSSC4, TTI1, TUFM, TWNK, TYK2, UBE2G2, UBE2I, UHRF1, VMA12, VPS53,
VPS9D1, VTRNA1-1, VTRNA1-2, VTRNA1-3, VTRNA2-1, WAPL, WBP4, WDR24, WDR37, WDR89, WIPI1, YIPF2, YIPF4, YKT6, YME1L1, YRDC, YTHDF1, ZBTB5, ZDHHC16, ZER1, ZMYND8, ZNF251, ZNF276, ZNF286A, ZNF3,
ZNF333, ZNF416, ZNF485, ZNF513, ZNF653, ZNF7, ZNF70, ZNF721, ZNF740, ZNF785, ZZEF1

Link: http://www.ncbi.nlm.nih.gov/gene/6721
